Organism: Danio rerio
Source: Gene Ontology annotations
Aspect: biological process
Evidence codes: IBA biological aspect of ancestor

Genes annotated directly (1):
- dbf4b (DBF4B-CDC7 kinase regulatory subunit): involved in, IBA

GO term: positive regulation of nuclear cell cycle DNA replication
Any process that activates or increases the frequency, rate or extent of the DNA-dependent DNA replication that occurs in the nucleus of eukaryotic organisms as part of the cell cycle.
Identifier: GO:0010571
Synonyms: positive regulation of DNA replication involved in S phase; positive regulation of DNA replication involved in S-phase
Parent terms: is a regulation of nuclear cell cycle DNA replication; is a positive regulation of cell cycle process; is a positive regulation of DNA-templated DNA replication
Regulates: positively regulates nuclear DNA replication
